# ADGRA1-AS1

Organism: Homo sapiens
Source: Enrichr library lncHUB lncRNA Co-Expression
Set type: genes whose expression correlates most with the named gene across public RNA-seq samples
Resource: https://amp.pharm.mssm.edu/lnchub/

Genes (100):
ACTL6B ADAM22 ADGRA1 ADGRB3 APBA2 APBB1 APC2 ASIC1 ASTN1 ATCAY ATP6V1G2 B3GAT1 BCAN BRSK2 CACNG7 CADM2 CCNI2 CDH10 CDH20 CELF5 CLASP2 CLIP3 CRMP1 DDX25 DISP3
DLL3 DNM3 DPP6 DPYSL4 DSCAM DSCAML1 ELAVL3 ELFN2 FXYD6 GALNT13 GDAP1L1 GDI1 GNAO1 GPM6A GPR162 GPR173 GRIA2 GRIA3 GRIA4 GRIK4 JPH4 KCNQ2 KIF3A LASP1NB LHFPL4
LRRC4B LRRTM3 MAP2 MAPK8IP1 MAPT MAST1 MIR9-1HG MTSS2 NALCN NAP1L3 NCAM1 NLGN2 NOVA2 NRXN1 NRXN2 OLIG1 OLIG2 PCDH15 PCDHGA1 PCDHGA2 PCDHGA3 PCDHGA6 PCDHGA8 PCDHGB4 PCDHGB5
PCDHGC5 PDZD4 PHYHIPL PIANP REEP2 RFTN2 RNF112 RUFY3 SCAMP5 SEPTIN3 SERP2 SHD SHISA7 SLC22A17 SMIM45 SNAP91 SOX8 SYT11 TCEAL2 THRA TLCD3B TMOD2 TNK2 TTBK1 ZDHHC22
